transferase complex
Rattus norvegicus, Gene Ontology annotations

A protein complex capable of catalyzing the transfer of a group, e.g. a methyl group, glycosyl group, acyl group, phosphorus-containing, or other groups, from one compound (generally regarded as the donor) to another compound (generally regarded as the acceptor).

Identifier: GO:1990234
Parent terms: is a catalytic complex
Child terms with annotated genes: ubiquitin ligase complex (398); EKC/KEOPS complex (10); glycosylphosphatidylinositol-N-acetylglucosaminyltransferase (GPI-GnT) complex (6); palmitoyltransferase complex (9); acetolactate synthase complex (1); CAAX-protein geranylgeranyltransferase complex (2); glycine cleavage complex (6); protein farnesyltransferase complex (2); Rab-protein geranylgeranyltransferase complex (4); oligosaccharyltransferase complex (18); fatty acid elongase complex (2); protein N-acetylglucosaminyltransferase complex (1); ubiquitin conjugating enzyme complex (9); mannosyltransferase complex (8); 4-aminobutyrate transaminase complex (1); polyprenyl diphosphate synthase complex (4); Atg12-Atg5-Atg16 complex (6); methyltransferase complex (118); fatty acid beta-oxidation multienzyme complex (3); GPI-anchor transamidase complex (5); oxoglutarate dehydrogenase complex (8); methionine adenosyltransferase complex (4); transferase complex, transferring phosphorus-containing groups (319); SUMO ligase complex (13); tRNA-guanine transglycosylase complex (2); 2-(3-amino-3-carboxypropyl)histidine synthase complex (2); ATP-dependent citrate lyase complex (1); branched-chain alpha-ketoacid dehydrogenase complex (4); oxoadipate dehydrogenase complex (3); acetyltransferase complex (109); sulfurtransferase complex (7); GTPBP3-MTO1 complex (2)
Aspect: cellular component
Further genes annotated only to more specific terms: 1020
Evidence codes: IEA electronic annotation; ISO sequence orthology

Genes annotated directly (1):
- Wdr77 (WD repeat domain 77): part of, IEA

Genes annotated directly: part of, ISO (7):
Thg1l, Ufl1, Qtrt1, Ube2i, Cdk5rap3, Sepsecs, Atg12

Genes annotated directly: part of, IEA; ISO (4):
Ddrgk1, Qtrt2, Pias4, Atg5
